# endopeptidase activity (GO:0004175)

Organism: Danio rerio
Source: FishEnrichr library GO Molecular Function 2018
Set type: genes annotated to a Gene Ontology molecular function

Genes (152):
aph1b, atg4a, atg4b, bace2, c1r, c1s.2, casp23, caspa, caspb, caspbl, cela1.1, cela1.3, cela1.4, cela1.5, cela1.6, cts12, ctsba, ctsbb, ctsc, ctsd, ctsf, ctsh, ctsk, ctsl, ctsla,
ctslb, ctsll, ctso, ctss1, ctss2, ctsz, ela2, ela3l, espl1, habp2, hgfa, hgfb, hp, lgmn, LOC100004427, LOC100005129, LOC100005266, LOC100333521, LOC103908930, LOC560023, masp1, masp2, mbtps1, mbtps2, mipepa,
mst1, napsa, nln, oma1, pik3ip1, pitrm1, plat, plaua, plaub, plg, pmpca, pmpcb, prep, prss1, prss59, psen1, psen2, psma1, psma2a, psma3, psma4, psma5, psma6a, psma6b, psma6l,
psma8, psmb1, psmb10, psmb11b, psmb12, psmb2, psmb3, psmb4, psmb5, psmb6, psmb7, psmb8a, psmb9a, psmd1, rce1a, rce1b, ren, rhbdf1a, rhbdf1b, si:ch211-51a6, si:ch73-127m5, si:ch73-1a9, si:dkey-16l2, si:dkey-183k8, si:dkey-228a15,
si:dkey-239j18, si:dkey-267n13, si:dkey-269i1, si:dkey-26g8, si:dkey-32n7, si:dkey-33m11, si:dkey-57c15, si:dkeyp-93a5, si:rp71-45k5, st14b, tasp1, thop1, tinagl1, tpp1, trabd2a, trabd2b, trappc12, tysnd1, uqcrc1, uqcrc2a, uqcrc2b, usp12a, usp13, usp16, usp18,
usp20, usp25, usp28, usp30, usp33, usp37, usp40, usp47, usp7, zgc:103438, zgc:110239, zgc:112038, zgc:112285, zgc:114200, zgc:123103, zgc:123217, zgc:123295, zgc:153968, zgc:154142, zgc:163079, zgc:171509, zgc:174153, zgc:174855, zgc:92313, zgc:92590,
zmp:0000001088, zmpste24
